EMP3 (Homo sapiens): relations recorded in MSigDB transcription factor motif sets

EMP3 has its expression controlled by BACH1; FOXC1; FOXM1; JUN; PDX1; PTF1A; REPIN1; SP1; TFAP4.